GO term: fungal biofilm matrix
Species: Candida tropicalis MYA-3404
Database: Gene Ontology annotations
Description: An extracellular matrix lying external to fungal cells. The fungal biofilm matrix consists of polysaccharides, proteins, lipids, and nucleic acids. Fungal biofilms mediate adherence to host tissues, and provide protection from host immune defenses.
Identifier: GO:0062040
Parent terms: is a biofilm matrix
Aspect: cellular component
Evidence codes: IEA electronic annotation

Genes annotated directly: located in, IEA (273):
CTRG_01557, SNZ1, RIB3, CTRG_05993, POL2, GPM1, CIP1, DFG5, RPL11, GCS1, CTRG_04623, CTRG_00572, CTRG_00534, YNK1, MSB2, RHO3, RPS6A, ADH2, PET9, ACO1, TRX1, RNR1, CTRG_05654, APE2, CBP1,
MET6, CTRG_04851, ZWF1, APT1, CTRG_00955, GLR1, DAL81, ECM4, CTRG_02777, AFL1, CTRG_05943, TPI1, FAS2, SPE3, APR1, CPY1, CTRG_05910, CTRG_02916, CTRG_02110, CYS4, APE3, CTRG_06099, PRE5, LEU2, CTRG_01783,
RPS23A, CTRG_05182, SRP40, NIT3, SER33, CTRG_05222, CTRG_03328, CTRG_00220, CTRG_00087, PGI1, ATP1, CTRG_06046, HEM13, PRB1, CTRG_05375, PDI1, PGK1, GNA1, CTRG_05904, CPR3, CAR1, ENO1, PMT2, RPL5, YBN5,
MBP1, UBC4, ATC1, RPL3, ILV5, LAP3, PIR1, PDC11, MP65, PMM1, CYP1, RPN1, YCP4, IPP1, ERG20, CHT2, SER2, CAR2, EXG2, TUS1, HOM6, CTRG_02068, CTRG_05611, SSB1, TPS1,
AXL2, KRE9, CTRG_02797, CAT1, LSP1, PHR2, VPS21, MDH1-1, SSR1, PGM2, MID1, GLC3, ADE5,7, ARG1, LYS12, CTRG_03549, PST2, ATP2, MDN1, CTRG_01691, ADH1, RPS12, PRT1, CTRG_02428, CTRG_02644,
HXK2, RBE1, MDG1, CTRG_00434, ERG13, CTRG_01302, SAM4, TEF1, AGO1, CLC1, RBP1, URA3, RBR2, PGA4, PIL1, CTRG_02543, IFD6, RAX2, HSP70, KAR2, RPD31, SHM2, ACT1, CYP5, GSP1,
CTRG_05671, OLE1, ASC1, RAD6, FLC2, ADE8, PNC1, ATP20, CTRG_02765, RIB4, RPS5, RPL13, VAS1, RPP0, ABG1, OFR1, SAP9, SSA2, CTRG_04648, ECM29, TMA19, PLB4.5, RPL16A, TDH3, MVD,
CTRG_02141, CTRG_04958, LYS21, DDR48, THI4, ARO8, DOG1, CTRG_01728, CEF3, TKL1, SIM1, GPD1, OSM2, ASR2, SOL3, TTR1, CTRG_05616, TIF, LHP1, URA5, HIS5, CTRG_04568, TOS1, CTRG_02311, GPH1,
TIF4631, SEC4, IFR2, THR4, SSZ1, ADE12, CTRG_01907, ALG2, HXK1, CTRG_05554, STI1, VPS16, SUN41, EGD2, RRS1, SGS1, CTRG_03334, SIS1, ARC1, WBP1, RPS20, PMA1, YPS7, ADO1, TAL1,
PRX1, FBA1, SBA1, HTA3, PLB3, PFY1, SAC7, SEC9, SSC1, CTRG_03601, DUR1,2, CDC21, CTRG_04661, SAH1, HPT1, GND1, VMA7, GUK1, SCL1, TFS1, RPS3, CTRG_00461, CTRG_00142, CTRG_02759, PNP1,
FCA1, FUR1, MCR1, UTR2, NTH1, ARF2, DAP1, CTRG_01587, CDC19, CTRG_00196, UBI3, ESS1, HSP90, CTRG_02226, TRR1, CTRG_04975, SUB2, GAD1, CTRG_01466, CRH11, UGA1, CTRG_04776, YPT1
